A axonemal microtubule
Homo sapiens, Gene Ontology annotations

A complete microtubule with 13 protofilaments that fuses with an incomplete microtubule called B tubule (containing 10 protofilaments only) to form an axonemal outer doublet. Inner and outer dynein arms, as well as the radial spoke, are attached to the A tubule.

Identifier: GO:0097649
Parent terms: is a axonemal microtubule; part of axonemal doublet microtubule
Child terms with annotated genes: axonemal A tubule inner sheath (31); axonemal B tubule inner sheath (13)
Aspect: cellular component
Evidence codes: ISS sequence or structural similarity

Genes annotated directly (1):
- CFAP206 (cilia and flagella associated protein 206): colocalizes with, ISS

Further genes annotated to more specific terms (44):
- CFAP107 (cilia and flagella associated protein 107)
- CFAP126 (cilia and flagella associated protein 126)
- CFAP141 (cilia and flagella associated protein 141)
- CFAP144 (cilia and flagella associated protein 144)
- CFAP161 (cilia and flagella associated protein 161)
- CFAP20 (cilia and flagella associated protein 20)
- CFAP210 (cilia and flagella associated protein 210)
- CFAP276 (cilia and flagella associated protein 276)
- CFAP45 (cilia and flagella associated protein 45)
- CFAP52 (cilia and flagella associated protein 52)
- CFAP53 (cilia and flagella associated protein 53)
- CFAP68 (cilia and flagella associated protein 68)
- CFAP77 (cilia and flagella associated protein 77)
- CFAP90 (cilia and flagella associated protein 90)
- CFAP95 (cilia and flagella associated protein 95)
- CIMIP2A (ciliary microtubule inner protein 2A)
- CIMIP2C (ciliary microtubule inner protein 2C)
- DUSP21 (dual specificity phosphatase 21)
- EFCAB6 (EF-hand calcium binding domain 6)
- EFHB (EF-hand domain family member B)
- EFHC1 (EF-hand domain containing 1)
- EFHC2 (EF-hand domain containing 2)
- ENKUR (enkurin, TRPC channel interacting protein)
- MNS1 (meiosis specific nuclear structural 1)
- NME7 (NME/NM23 family member 7)
- PACRG (parkin coregulated)
- PIERCE1 (piercer of microtubule wall 1)
- PIERCE2 (piercer of microtubule wall 2)
- RIBC1 (RIB43A domain with coiled-coils 1)
- RIBC2 (RIB43A domain with coiled-coils 2)
- SAXO4 (stabilizer of axonemal microtubules 4)
- SPAG8 (sperm associated antigen 8)
- SPMIP10 (sperm microtubule inner protein 10)
- SPMIP11 (sperm microtubule inner protein 11)
- SPMIP6 (sperm microtubule inner protein 6)
- SPMIP8 (sperm microtubule inner protein 8)
- SPMIP9 (sperm microtubule inner protein 9)
- TEKT1 (tektin 1)
- TEKT2 (tektin 2)
- TEKT3 (tektin 3)
- TEKT4 (tektin 4)
- TEKT5 (tektin 5)
- TEKTIP1 (tektin bundle interacting protein 1)
- TEKTL1 (tektin like 1)
